Organism: Mus musculus
Source: miEAA, NPInter mature

microRNAs (6):
mmu-miR-130b-3p, mmu-miR-671-3p, mmu-miR-411-3p, mmu-miR-1955-5p, mmu-miR-497a-5p, mmu-miR-692

microRNA set: Tmem163
